Phenotype: biliary atresia
Species: Mus musculus
Database: Mouse Genome Informatics, Mammalian Phenotype annotations of single-gene genotypes
Description: one or more bile ducts inside or outside the liver are abnormally narrow, blocked, or absent
Identifier: MP:0031315
Synonyms: biliary duct atresia
Parent terms: is a abnormal bile duct morphology

Genes whose perturbation gives this phenotype (1):
- Sox17 (SRY (sex determining region Y)-box 17): Sox17<tm1Ysk>/Sox17<+> PMID:28432216
